Compound: propachlor
Species: Homo sapiens
Database: DSigDB
Evidence: PubChem bioassay activity

Targets (19):
- IDH1 (isocitrate dehydrogenase (NADP(+)) 1): Potency 3.6626 uM
- VDR (vitamin D receptor)
- AR (androgen receptor): Ratio Potency (uM) 5.08819 uM; Potency 6.9175 uM; Ratio Potency (uM) 7.18814 uM; Potency 8.7076 uM
- TP53 (tumor protein p53): Potency 5.0119 uM; Potency 12.5893 uM
- NFE2L2 (NFE2 like bZIP transcription factor 2): Potency 17.2289 uM
- PPARG (peroxisome proliferator activated receptor gamma): Potency 3.467 uM; Potency 3.8895 uM
- SELE (selectin E)
- NR1H4 (nuclear receptor subfamily 1 group H member 4)
- ALDH1A1 (aldehyde dehydrogenase 1 family member A1): Potency 0.0282 uM; Potency 0.0501 uM
- ESR1 (estrogen receptor 1): Potency 6.9175 uM; Potency 15.4845 uM; Potency 15.8489 uM; Ratio Potency (uM) 16.7218 uM
- CYP19A1 (cytochrome P450 family 19 subfamily A member 1): Potency 21.6899 uM; Potency 27.306 uM
- PPARD (peroxisome proliferator activated receptor delta): Potency 10.9635 uM; Potency 12.2998 uM
- IL1B (interleukin 1 beta)
- TDP1 (tyrosyl-DNA phosphodiesterase 1): Potency 5.1735 uM; Potency 5.8048 uM; Potency 6.5131 uM; Potency 8.1995 uM
- NR5A2 (nuclear receptor subfamily 5 group A member 2)
- NR5A1 (nuclear receptor subfamily 5 group A member 1)
- STK33 (serine/threonine kinase 33)
- TNFRSF10B (TNF receptor superfamily member 10b)
- NR3C1 (nuclear receptor subfamily 3 group C member 1): Potency 24.5412 uM
